ESCRT II complex
Mus musculus, Gene Ontology annotations

An endosomal sorting complex required for transport and functions downstream of ESCRT I complex. It consists of the class E vacuolar protein sorting (Vps) proteins and is required for the membrane recruitment of ESCRT III complex and binds to ubiquitinated cargoes.

Identifier: GO:0000814
Parent terms: is a ESCRT complex; is a membrane protein complex; part of endosome membrane
Aspect: cellular component
Evidence codes: IBA biological aspect of ancestor; IEA electronic annotation; ISO sequence orthology

Genes annotated directly (3):
- Snf8 (SNF8, ESCRT-II complex subunit, homolog (S. cerevisiae)): part of, IEA; IBA; ISO
- Vps25 (vacuolar protein sorting 25): part of, IEA; IBA; ISO
- Vps36 (vacuolar protein sorting 36): part of, IEA; IBA; ISO
